Gene list: Fenoldopam
Species: Homo sapiens
Database: Harmonizome dataset DrugBank Drug Targets
Description: A benzazepine that has formula C16H16ClNO3. (Chemical Entities of Biological Interest Ontology, CHEBI_5002)
Link: http://www.drugbank.ca/drugs/DB00800
Set type: drug
Association: protein-drug associations by manual literature curation
Measurement: association by literature curation

Genes (8):
- ADRA1D (adrenoceptor alpha 1D)
- ADRA2A (adrenoceptor alpha 2A)
- ADRA2C (adrenoceptor alpha 2C)
- DRD1 (dopamine receptor D1)
- DRD5 (dopamine receptor D5)
- ADRA1A (adrenoceptor alpha 1A)
- ADRA2B (adrenoceptor alpha 2B)
- ADRA1B (adrenoceptor alpha 1B)
